# double-strand break repair via single-strand annealing

Organism: Nakaseomyces glabratus CBS 138
Source: Gene Ontology annotations
Aspect: biological process
Evidence codes: IEA electronic annotation

Repair of a DSB made between two repeated sequences oriented in the same direction occurs primarily by the single strand annealing pathway. The ends of the break are processed by a 5' to 3' exonuclease, exposing complementary single-strand regions of the direct repeats that can anneal, resulting in a deletion of the unique DNA between the direct repeats.

Genes annotated directly (2):
- CAGL0J09526g: acts upstream of or within, IEA
- CAGL0L00363g: acts upstream of or within, IEA

Identifier: GO:0045002
Parent terms: is a double-strand break repair
